# sodium ion transmembrane transport

Organism: Caenorhabditis elegans
Source: Gene Ontology annotations
Aspect: biological process
Evidence codes: IBA biological aspect of ancestor; IDA direct assay; IEA electronic annotation; ISS sequence or structural similarity

A process in which a sodium ion is transported from one side of a membrane to the other by means of some agent such as a transporter or pore.

Genes annotated directly (2):
- mec-4 (Degenerin mec-4): involved in, IDA PMID:26941331; IBA
- asic-1 (Degenerin-like protein asic-1): involved in, ISS; IBA

Genes annotated directly: involved in, IBA (46):
acd-1, acd-2, acd-3, acd-4, acd-5, asic-2, B0303.11, C09E8.1, dat-1, deg-1, degt-1, del-1, del-10, del-3, del-4, del-5, del-6, del-7, del-8, del-9, delm-1, delm-2, egas-1, egas-2, egas-3,
egas-4, F56F4.3, flr-1, mec-10, mod-5, ncx-2, ncx-3, nkcc-1, snf-1, snf-10, snf-11, snf-12, snf-2, snf-3, snf-5, snf-6, snf-7, snf-9, unc-105, unc-8, unc-80

Genes annotated directly: involved in, IEA (19):
abts-1, degl-1, degl-2, ncx-10, ncx-4, ncx-5, ncx-6, ncx-7, ncx-8, ncx-9, pitr-1, pitr-2, pitr-3, pitr-4, pitr-5, pitr-6, tmc-1, unc-77, ZK563.2

Further genes annotated to more specific terms (16):
- catp-1 (Cation-transporting P-type ATPase N-terminal domain-containing protein)
- catp-2 (Cation-transporting P-type ATPase N-terminal domain-containing protein)
- catp-3 (Cation-transporting P-type ATPase N-terminal domain-containing protein)
- catp-4 (Sodium/potassium-transporting ATPase subunit alpha)
- eat-6 (Sodium/potassium-transporting ATPase subunit alpha)
- M02D8.3 (uncharacterized protein)
- nhx-1 (Sodium/hydrogen exchanger)
- nhx-2 (Na(+)/H(+) exchanger protein 2)
- nhx-3 (putative Na(+)/H(+) antiporter nhx-3)
- nhx-5 (Sodium/hydrogen exchanger)
- nhx-6 (Sodium/hydrogen exchanger)
- nhx-9 (putative Na(+)/H(+) antiporter nhx-9)
- nkb-1 (Sodium/potassium-transporting ATPase subunit beta-1)
- nkb-2 (Sodium/potassium-transporting ATPase subunit beta)
- nkb-3 (Sodium/potassium-transporting ATPase subunit beta;putative sodium/potassium-transporting ATPase subunit beta-3)
- pbo-4 (Na(+)/H(+) exchanger protein 7)

Identifier: GO:0035725
Synonyms: sodium ion membrane transport
Parent terms: is a sodium ion transport; is a monoatomic cation transmembrane transport
Child terms with annotated genes: sodium ion export across plasma membrane (9); sodium ion import across plasma membrane (7)
